transcription coactivator activity (GO:0003713)
Drosophila melanogaster, FlyEnrichr library GO Molecular Function 2018

Set type: genes annotated to a Gene Ontology molecular function

Genes (62):
- Ada1-1 (transcriptional Adaptor 1-1)
- Ada1-2 (transcriptional Adaptor 1-2)
- Ada2b (transcriptional Adaptor 2b)
- Ada3 (transcriptional Adaptor 3)
- arm (armadillo)
- Bap60 (Brahma associated protein 60kD)
- Bgb (Big brother)
- Bro (Brother)
- CG10555 (uncharacterized protein)
- CG11710 (uncharacterized protein)
- CG12609 (uncharacterized protein)
- CG13204 (uncharacterized protein)
- CG1603 (uncharacterized protein)
- CG31627 (uncharacterized protein)
- chm (chameau)
- crc (cryptocephal)
- CtBP (C-terminal Binding Protein)
- Dlip3 (Dorsal interacting protein 3)
- dmpd (dampened)
- TP53INP (Tumor protein p53 inducible nuclear protein)
- e(y)2 (enhancer of yellow 2)
- e(y)2b (enhancer of yellow 2b)
- EcR (Ecdysone receptor)
- Eip75B (Ecdysone-induced protein 75B)
- exd (extradenticle)
- eya (eyes absent)
- Hcf (Host cell factor)
- Hinfp (Histone H4 transcription factor)
- hng3 (hinge3)
- Hr96 (Hormone receptor-like in 96)
- Jra (Jun-related antigen)
- Lpin (Lipin)
- Lpt (Lost PHDs of trr)
- Mad (Mothers against dpp)
- mbf1 (multiprotein bridging factor 1)
- MED11 (Mediator complex subunit 11)
- MED17 (Mediator complex subunit 17)
- MED20 (Mediator complex subunit 20)
- MED21 (Mediator complex subunit 21)
- MED31 (Mediator complex subunit 31)
- MED4 (Mediator complex subunit 4)
- MED6 (Mediator complex subunit 6)
- Mrtf (Myocardin-related transcription factor)
- MTA1-like (Metastasis associated 1-like)
- mu2 (mutator 2)
- NC2alpha (Negative Cofactor 2alpha)
- NC2beta (Negative Cofactor 2beta)
- nej (nejire)
- Polr2D (RNA polymerase II subunit D)
- pont (pontin)
- pygo (pygopus)
- shn (schnurri)
- srl (spargel)
- Ssb-c31a (Single stranded-binding protein c31A)
- Taf11 (TBP-associated factor 11)
- Taf7 (TBP-associated factor 7)
- tai (taiman)
- TfIIA-S (Transcription-factor-IIA-S)
- TfIIA-S-2 (TfIIA-S-2)
- trr (trithorax-related)
- Wbp2 (WW domain binding protein 2)
- yki (yorkie)
